Gene list: translocation of molecules into host
Species: Homo sapiens
Database: Harmonizome dataset GO Biological Process Annotations 2023
Description: The directed movement of a molecule(s) produced by an organism to a location inside its host organism. The host is defined as the larger of the organisms involved in a symbiotic interaction. (Gene Ontology, GO_0044417)
Link: http://amigo.geneontology.org/amigo/term/GO_0044417
Set type: biological process
Association: gene-biological process associations from curated gene annotations
Measurement: association by literature curation

Genes (8):
ALYREF, DDX39B, THOC1, THOC2, THOC3, THOC5, THOC6, THOC7
